ZNF724
Homo sapiens, miEAA, miRTarBase mature

microRNAs (70):
hsa-miR-1238-3p hsa-miR-125a-3p hsa-miR-132-3p hsa-miR-194-5p hsa-miR-203b-3p hsa-miR-212-3p hsa-miR-323a-5p hsa-miR-3622b-5p hsa-miR-3663-5p hsa-miR-3674 hsa-miR-378a-5p hsa-miR-3910 hsa-miR-3934-5p hsa-miR-4421 hsa-miR-4635 hsa-miR-4680-5p hsa-miR-4708-3p hsa-miR-4732-5p hsa-miR-495-3p hsa-miR-510-5p hsa-miR-512-5p hsa-miR-548a-5p hsa-miR-548ab hsa-miR-548ad-5p hsa-miR-548ae-5p
hsa-miR-548ak hsa-miR-548am-5p hsa-miR-548ap-5p hsa-miR-548aq-5p hsa-miR-548ar-5p hsa-miR-548as-5p hsa-miR-548au-5p hsa-miR-548av-5p hsa-miR-548ay-5p hsa-miR-548b-5p hsa-miR-548bb-5p hsa-miR-548c-5p hsa-miR-548d-5p hsa-miR-548h-5p hsa-miR-548i hsa-miR-548j-5p hsa-miR-548k hsa-miR-548l hsa-miR-548o-5p hsa-miR-548w hsa-miR-548y hsa-miR-559 hsa-miR-5688 hsa-miR-5690 hsa-miR-5699-3p
hsa-miR-6131 hsa-miR-625-3p hsa-miR-640 hsa-miR-6500-3p hsa-miR-670-3p hsa-miR-6780a-3p hsa-miR-6787-3p hsa-miR-6790-3p hsa-miR-6821-3p hsa-miR-6832-5p hsa-miR-6881-3p hsa-miR-7-1-3p hsa-miR-7-2-3p hsa-miR-7111-3p hsa-miR-7158-3p hsa-miR-764 hsa-miR-7977 hsa-miR-802 hsa-miR-8054 hsa-miR-876-3p
